GO term: dethiobiotin transmembrane transporter activity
Species: Aspergillus nidulans FGSC A4
Database: Gene Ontology annotations
Description: Enables the transfer of dethiobiotin from one side of a membrane to the other.
Identifier: GO:1901604
Parent terms: is a monocarboxylic acid transmembrane transporter activity
Aspect: molecular function
Evidence codes: IBA biological aspect of ancestor

Genes annotated directly (1):
- ANIA_04150 (putative MFS transporter): enables, IBA
